Phenotype: prolonged estrus
Species: Mus musculus
Database: Mouse Genome Informatics, Mammalian Phenotype annotations of single-gene genotypes
Description: increase in the length of the estrous phase of the estrous cycle in female animals
Identifier: MP:0009017
Synonyms: extended estrous; increased estrous phase duration; prolonged estrous; prolonged oestrous
Parent terms: is a abnormal estrus

Genes whose perturbation gives this phenotype (17):
- Prl (prolactin): Prl<tm1Hmn>/Prl<tm1Hmn> PMID:9384572
- Clock (clock circadian regulator): Clock<m1Jt>/Clock<m1Jt> PMID:15296754
- Gabbr1 (gamma-aminobutyric acid type B receptor subunit 1): Gabbr1<tm1Bet>/Gabbr1<tm1Bet> PMID:16682806
- Gpr149 (G protein-coupled receptor 149): Gpr149<tm1.1Zuk>/Gpr149<tm1.1Zuk> PMID:19887567
- Gnrhr (gonadotropin releasing hormone receptor): Gnrhr<tm1.1Bhr>/Gnrhr<tm1.1Bhr> PMID:22918878; Gnrhr<tm2.1(GNRHR)Djb>/Gnrhr<tm2.1(GNRHR)Djb> PMID:34939930
- Uchl1 (ubiquitin carboxy-terminal hydrolase L1): Uchl1<tm1Dgen>/Uchl1<tm1Dgen> PMID:39667488
- Lep (leptin): Lep<ob>/Lep<ob> PMID:12000791
- Sry (sex determining region of Chr Y): X/Sry<em1Takas> PMID:24190364
- Eef2k (eukaryotic elongation factor-2 kinase): Eef2k<tm1Agry>/Eef2k<tm1Agry> PMID:24582807
- Taf4b (TATA-box binding protein associated factor 4b): Taf4b<tm1Rtj>/Taf4b<tm1Rtj> PMID:19684329
- Gclm (glutamate-cysteine ligase, modifier subunit): Gclm<tm1Tjka>/Gclm<tm1Tjka> PMID:26083875
- Six6 (sine oculis-related homeobox 6): Six6<tm1Rsd>/Six6<tm1Rsd> PMID:21228153
- Abhd2 (abhydrolase domain containing 2): Abhd2<em1Lshko>/Abhd2<em1Lshko> PMID:34568325
- Ddx20 (DEAD box helicase 20): Ddx20<tm1Yosa>/Ddx20<+> PMID:18258677
- Cdkn1b (cyclin dependent kinase inhibitor 1B): Cdkn1b<tm1Ako>/Cdkn1b<tm1Ako> PMID:8646780
- Rora (RAR-related orphan receptor alpha): Rora<sg>/Rora<sg> PMID:1590727
- Tnf (tumor necrosis factor): Tnf<tm1Sek>/Tnf<tm1Sek> PMID:10453074
